Organism: Homo sapiens
Source: Enrichr library Rummagene transcription factors
Set type: gene sets mined from supplementary tables of open-access papers
Resource: https://rummagene.com/

Genes (24):
- NF1 (neurofibromin 1)
- NF2 (NF2, moesin-ezrin-radixin like (MERLIN) tumor suppressor)
- NFE2L2 (NFE2 like bZIP transcription factor 2)
- NFKBIA (NFKB inhibitor alpha)
- NKX2-1 (NK2 homeobox 1)
- NOTCH1 (notch receptor 1)
- NOTCH2 (notch receptor 2)
- NPM1 (nucleophosmin 1)
- NRAS (NRAS proto-oncogene, GTPase)
- NTRK1 (neurotrophic receptor tyrosine kinase 1)
- NTRK2 (neurotrophic receptor tyrosine kinase 2)
- NTRK3 (neurotrophic receptor tyrosine kinase 3)
- NUP93 (nucleoporin 93)
- PAK3 (p21 (RAC1) activated kinase 3)
- PALB2 (partner and localizer of BRCA2)
- PAX5 (paired box 5)
- PDGFRA (platelet derived growth factor receptor alpha)
- PDGFRB (platelet derived growth factor receptor beta)
- PDK1 (pyruvate dehydrogenase kinase 1)
- PIK3CA (phosphatidylinositol-4,5-bisphosphate 3-kinase catalytic subunit alpha)
- PIK3CG (phosphatidylinositol-4,5-bisphosphate 3-kinase catalytic subunit gamma)
- PIK3R1 (phosphoinositide-3-kinase regulatory subunit 1)
- PIK3R2 (phosphoinositide-3-kinase regulatory subunit 2)
- PRDM1 (PR/SET domain 1)

Gene set: PMC6343723-kcbt-20-02-1523849-s001.docx-2-MYCL1 MYCL
Study: PMC6343723
